# maternal process involved in female pregnancy

Organism: Mus musculus
Source: miEAA, miRPathDB GO Biological process mature

microRNAs (14):
- mmu-miR-135a-5p
- mmu-miR-135b-5p
- mmu-miR-23a-3p
- mmu-miR-23b-3p
- mmu-miR-3074-1-3p
- mmu-miR-449b
- mmu-miR-449c-5p
- mmu-miR-466n-3p
- mmu-miR-503-5p
- mmu-miR-511-5p
- mmu-miR-532-5p
- mmu-miR-582-5p
- mmu-miR-664-3p
- mmu-miR-669m-3p
